Organism: Homo sapiens
Source: Enrichr library Rummagene signatures
Set type: gene sets mined from supplementary tables of open-access papers
Resource: https://rummagene.com/

Labelled down (33):
TIA1 RNASET2 MPHOSPH6 ABCA1 CDK5R1 MYL4 PMEPA1 ZNF423 GALNT12 GPER1 ODF2L IRS1 ITGA6 LATS2 PCSK5 STAU2 DPP4 RASGRP2 ADA EPHB6 PTPRD RUBCNL GGA2 CHRNA3 MPP7
CLEC4A POU4F1 ADCY1 VANGL1 MTSS1 OTX2 USP7 TOX2

Gene set: PMC3401231-pone.0041003.s006.xls-MOLT4 Flag-Tax-3 down-Gene Symbol
Study: PMC3401231
